Organism: Homo sapiens
Source: TFLink, small- and large-scale evidence (part 1 of 2)

Targets (4116):
AACS, AAMDC, AARS1, AASDH, AATF, ABAT, ABCA1, ABCA13, ABCA2, ABCA3, ABCA5, ABCA6, ABCA7, ABCA8, ABCA9, ABCB1, ABCB4, ABCB6, ABCB9, ABCC10, ABCC12, ABCC2, ABCC3, ABCC4, ABCC8,
ABCC9, ABCD3, ABCE1, ABCF1, ABCG1, ABHD12, ABHD12B, ABHD16A, ABI3BP, ABLIM1, ABLIM3, ABT1, ABTB2, ABTB3, ACAA1, ACACA, ACAD10, ACAD11, ACAP2, ACBD6, ACE, ACKR2, ACKR4, ACLY, ACOT9,
ACP2, ACP3, ACP6, ACSBG1, ACSF2, ACSF3, ACSM3, ACSS1, ACSS3, ACTB, ACTG1, ACTL6A, ACTN1, ACTN2, ACTR3, ADAM11, ADAM18, ADAM19, ADAM2, ADAM21, ADAM23, ADAMTS12, ADAMTS18, ADAMTS6, ADAP1,
ADARB2, ADCY3, ADCY6, ADCY8, ADD3, ADGRA2, ADGRB2, ADGRD1, ADGRF3, ADGRF5, ADGRV1, ADIPOR2, ADK, ADPGK, ADPRHL1, ADSS2, ADTRP, AFG2B, AFTPH, AGAP3, AGAP6, AGBL2, AGO2, AGPAT1, AGPAT3,
AGTR1, AHCTF1, AHI1, AHNAK2, AHR, AHRR, AIF1L, AK1, AK8, AKAP1, AKAP10, AKAP13, AKAP17A, AKAP9, AKR1B10, AKR1C4, AKR1E2, AKT1S1, AKT2, AKTIP, ALAD, ALDH18A1, ALDH1A2, ALDH1L1, ALDH2,
ALDH3A1, ALDH3A2, ALDH3B2, ALDOA, ALG1, ALG10B, ALG1L1P, ALG3, ALG6, ALG9, ALK, ALKBH3, ALKBH5, ALOX12B, ALS2, ALYREF, AMACR, AMMECR1L, AMPH, ANAPC10, ANAPC11, ANAPC2, ANAPC5, ANAPC7, ANGPT1,
ANGPTL6, ANK1, ANK3, ANKDD1A, ANKFN1, ANKHD1, ANKLE2, ANKMY2, ANKRA2, ANKRD10, ANKRD11, ANKRD12, ANKRD13C, ANKRD2, ANKRD23, ANKRD24, ANKRD26, ANKRD28, ANKRD39, ANKRD45, ANKRD46, ANKRD62, ANKS3, ANKUB1, ANLN,
ANO10, ANO3, ANO6, ANPEP, ANTKMT, ANXA1, ANXA13, ANXA2R, ANXA9, AOC1, AOPEP, AOX1, AP2M1, AP3M2, AP3S1, AP4B1, AP5M1, APAF1, APEX2, APH1B, API5, APOBEC4, APOD, APOH, APOL6,
APP, APPBP2, APPL2, APRT, AQR, AR, ARAP1, ARAP3, ARF4, ARFGEF1, ARFRP1, ARHGAP15, ARHGAP18, ARHGAP23, ARHGAP26, ARHGAP27, ARHGAP28, ARHGAP31, ARHGAP32, ARHGAP33, ARHGAP45, ARHGAP5, ARHGAP8, ARHGEF10, ARHGEF12,
ARHGEF17, ARHGEF2, ARHGEF26, ARHGEF28, ARHGEF3, ARHGEF38, ARID1B, ARID2, ARID4A, ARID4B, ARID5B, ARIH2, ARL1, ARL15, ARL16, ARL5B, ARL6, ARMC10, ARMC3, ARMC6, ARMC8, ARMH1, ARMH3, ARNT, ARNT2,
ARPC2, ARPC3, ARPC5, ARPC5L, ARPP21, ARRDC1, ARRDC2, ARSI, ASAH1, ASAP1, ASB13, ASB3, ASB6, ASB8, ASCC1, ASCC2, ASDURF, ASH1L, ASIP, ASNSD1, ASPH, ASPN, ASTE1, ATAD1, ATAD2,
ATAT1, ATF1, ATF5, ATF6B, ATF7, ATG10, ATG12, ATG13, ATG16L2, ATG2B, ATG3, ATG7, ATIC, ATL1, ATM, ATOH7, ATOSA, ATOX1, ATP11A, ATP11B, ATP11C, ATP13A3, ATP13A4, ATP13A5, ATP1A2,
ATP1B3, ATP2A1, ATP2A2, ATP2A3, ATP2B2, ATP2C2, ATP5F1A, ATP5F1B, ATP5MC1, ATP5MC2, ATP6V0A1, ATP6V1C2, ATP6V1E1, ATP6V1G2, ATP6V1H, ATP7B, ATP8B4, ATP9B, ATR, ATRAID, ATXN2, ATXN2L, ATXN3, AUP1, AURKAIP1,
AUTS2, AVIL, AVL9, AVPI1, AXDND1, AXIN2, AZIN1, B3GALNT1, B3GALNT2, B3GALT5, B3GNT5, B4GALNT1, B4GALT2, B4GALT4, B4GALT7, B9D1, BAALC, BABAM2, BACE2, BACH1, BAHCC1, BAIAP2, BAP18, BARD1, BARX2,
BASP1, BATF2, BAZ1A, BAZ2A, BBOF1, BBOX1, BBS1, BBS9, BBX, BCAR1, BCAS1, BCAS3, BCAT1, BCHE, BCKDHB, BCKDK, BCL2L12, BCL2L13, BCL7C, BCL9, BCO2, BCR, BDH1, BECN1, BFSP1,
BHLHE22, BICDL1, BIRC2, BIRC3, BIRC6, BLMH, BLOC1S1, BLTP1, BLTP2, BLTP3B, BLVRA, BMERB1, BMI1, BMP2K, BMP6, BMP7, BNIP2, BNIPL, BOC, BOD1, BOLA1, BPHL, BPNT1, BPTF, BRCA1,
BRD2, BRD3, BRD9, BRDT, BRF2, BRINP3, BRMS1L, BRPF3, BSCL2, BTAF1, BTBD3, BTBD9, BTD, BTG1, BTLA, BTN3A2, BTNL8, BTNL9, BUB1B, BUD23, BZW2, C10orf143, C11orf71, C11orf96, C11orf97,
C12orf42, C12orf43, C12orf56, C12orf76, C16orf89, C16orf95, C1orf105, C1orf167, C1orf232, C1QL4, C1QTNF1, C1QTNF3, C2CD2, C2CD2L, C2orf92, C3orf18, C3orf49, C3orf70, C4orf33, C5orf58, C6, C6orf89, C7, C8orf34, C8orf44,
C8orf88, C9orf40, CA1, CA14, CA3, CABLES2, CACNA2D1, CACNB1, CACNB3, CACNG5, CACUL1, CACYBP, CAD, CADM2, CAGE1, CALCOCO1, CALCOCO2, CAMK2G, CAMK4, CAMKK1, CAMKMT, CAMLG, CAMSAP1, CAMSAP2, CAMTA2,
CAND1, CAP1, CAP2, CAPG, CAPN1, CAPN12, CAPN13, CAPN2, CAPN5, CAPN7, CAPN8, CAPN9, CAPRIN1, CAPRIN2, CAPSL, CARD14, CARNMT1, CARS2, CASKIN1, CASKIN2, CASP1, CASP2, CAST, CASTOR3P, CATSPERB,
CATSPERD, CATSPERG, CBFA2T3, CBL, CBLB, CBR1, CBX4, CC2D1A, CC2D1B, CC2D2B, CCAR1, CCDC102B, CCDC112, CCDC121, CCDC122, CCDC137, CCDC138, CCDC15, CCDC158, CCDC159, CCDC174, CCDC179, CCDC18, CCDC184, CCDC190,
CCDC191, CCDC3, CCDC38, CCDC40, CCDC43, CCDC50, CCDC59, CCDC62, CCDC69, CCDC81, CCDC82, CCDC85B, CCDC87, CCDC88C, CCDC91, CCDC92, CCDC93, CCDC9B, CCER1, CCHCR1, CCK, CCL18, CCL3L1, CCM2, CCNB2,
CCND3, CCNDBP1, CCNE1, CCNE2, CCNF, CCNG2, CCNH, CCNJL, CCNL1, CCNT1, CCNY, CCR3, CCS, CCSER2, CCT3, CCT5, CCT6A, CCT6B, CCT8, CD151, CD200, CD200R1L, CD244, CD247, CD300A,
CD300LB, CD36, CD3E, CD44, CD46, CD52, CD55, CD59, CD72, CD96, CD99, CDC123, CDC14A, CDC20B, CDC23, CDC25C, CDC26, CDC27, CDC42EP4, CDC42SE1, CDC42SE2, CDC6, CDC7, CDC73, CDCA7L,
CDH1, CDH16, CDH17, CDH18, CDH5, CDHR1, CDHR2, CDIN1, CDIPT, CDK12, CDK2AP1, CDK2AP2, CDK5, CDK5RAP1, CDK5RAP2, CDKAL1, CDKL3, CDKL4, CDKN2AIP, CDON, CDR2, CDX1, CDYL, CEACAM19, CEBPD,
CELF1, CEMP1, CENPC, CENPF, CENPH, CENPM, CENPT, CENPVL3, CENPW, CEP112, CEP120, CEP152, CEP164, CEP170, CEP295NL, CEP350, CEP41, CEP43, CEP57, CEP70, CEP72, CEP97, CERS5, CERT1, CES4A,
CFAP100, CFAP141, CFAP157, CFAP20, CFAP251, CFAP410, CFAP418, CFAP44, CFAP45, CFAP47, CFAP69, CFAP70, CFL1, CFLAR, CHCHD6, CHD2, CHD3, CHD6, CHEK1, CHFR, CHGB, CHID1, CHKA, CHKB, CHKB-CPT1B,
CHMP1A, CHMP7, CHN1, CHN2, CHRD, CHRM3, CHRNB2, CHST1, CHST15, CHTF18, CHTF8, CIAO2A, CIAO3, CIB1, CIBAR1, CIC, CIRBP, CISD3, CIT, CITED4, CLASP1, CLASP2, CLCN2, CLDN1, CLDN16,
CLDND1, CLEC16A, CLECL1, CLIC1, CLIC2, CLIC3, CLINT1, CLIP1, CLK2, CLK3, CLLU1, CLMB, CLMN, CLN6, CLN8, CLPTM1L, CLRN1, CLSTN2, CLXN, CMKLR1, CNBD1, CNGA1, CNGB1, CNGB3, CNKSR2,
CNN3, CNOT1, CNOT12, CNOT2, CNOT8, CNP, CNPY2, CNPY4, CNTD1, CNTN1, CNTN2, CNTN5, CNTNAP1, CNTNAP2, CNTRL, COA1, COA3, COA8, COASY, COBL, COG2, COL14A1, COL18A1, COL19A1, COL1A2,
COL27A1, COL28A1, COL9A1, COLEC10, COLEC11, COLGALT1, COLQ, COMMD10, COMMD2, COP1, COPA, COPB2, COPS2, COPS3, COPS5, COPZ1, COPZ2, COQ10A, COQ5, CORIN, CORO1A, CORO1C, CORO6, COX20, COX4I1,
COX6C, COXFA4, COXFA4L2, CP, CPA3, CPB1, CPD, CPEB1, CPEB3, CPED1, CPM, CPN1, CPN2, CPNE7, CPNE8, CPS1, CPSF1, CPSF6, CPSF7, CPT1B, CPT1C, CR1, CRABP1, CRACDL, CRADD,
CRAT, CRB1, CRCT1, CREB3L1, CRIPAK, CRISP1, CROCC, CROT, CRYGS, CS, CSAD, CSF1R, CSHL1, CSK, CSMD2, CSMD3, CSN1S1, CSNK1A1, CSNK1G1, CSNK1G3, CSNK2A1, CSPP1, CSRNP2, CSRNP3, CSRP2,
CSTF3, CSTPP1, CT83, CTBP1, CTDSPL, CTH, CTNNA1, CTNNAL1, CTNNB1, CTNND1, CTPS1, CTPS2, CTSA, CTSE, CTSH, CUEDC1, CUEDC2, CUL4A, CUL9, CUTA, CUZD1, CWC25, CWF19L1, CWF19L2, CXCL12,
CXCR3, CXXC1, CYB5R1, CYB5R2, CYB5R5, CYBC1, CYFIP2, CYP11B2, CYP27B1, CYP2C8, CYP2U1, CYP39A1, CYP4F8, CYRIA, CYRIB, CYTH3, CYTH4, DAB2, DAB2IP, DACT1, DAD1, DAG1, DAGLB, DAP3, DAPK1,
DAPK2, DARS1, DBNDD1, DCAF13, DCAF5, DCAF6, DCDC2, DCHS2, DCLRE1B, DCN, DCP1A, DCP2, DCPS, DCST1, DCST2, DCSTAMP, DCTN1, DCTN4, DCUN1D1, DCUN1D2, DCUN1D5, DDAH2, DDB2, DDC, DDHD2,
DDI2, DDIAS, DDR1, DDX10, DDX11, DDX20, DDX23, DDX24, DDX25, DDX39B, DDX3X, DDX41, DDX42, DDX47, DDX54, DDX55, DDX6, DEAF1, DECR1, DECR2, DEF6, DEGS1, DELEC1, DENND10, DENND1A,
DENND1C, DENND2B, DENND3, DENND4B, DENND5B, DENND6A, DEPDC1B, DEPDC4, DEPDC7, DEPTOR, DERPC, DET1, DEUP1, DGAT1, DGKA, DGKG, DGKI, DGKQ, DGKZ, DHCR7, DHFR, DHRS11, DHRS12, DHRS7, DHTKD1,
DHX33, DHX36, DHX38, DHX58, DHX9, DIAPH1, DIP2B, DIP2C, DIPK2A, DIRAS3, DIS3L, DIS3L2, DISP3, DLEU1, DLG1, DLG5, DLGAP4, DLGAP5, DLST, DLX1, DLX2, DMD, DMTF1, DMXL1, DNAAF1,
DNAAF11, DNAAF19, DNAH10, DNAH11, DNAH17, DNAH2, DNAH5, DNAI1, DNAI3, DNAJA4, DNAJB11, DNAJB12, DNAJC13, DNAJC17, DNAJC18, DNAJC19, DNAJC21, DNAJC30, DNAJC5B, DNAJC7, DNHD1, DNM1, DNM2, DNMT3B, DNTTIP1,
DOCK2, DOCK4, DOCK6, DOCK7, DOP1B, DPAGT1, DPF3, DPH7, DPM3, DPP9, DPY19L1, DPY19L2, DPYS, DPYSL3, DRAM1, DRC4, DRC9, DRD2, DROSHA, DSG4, DSTYK, DTL, DTNA, DTWD1, DTWD2,
DTX3, DUSP1, DUSP10, DUSP12, DUSP14, DUSP19, DUSP22, DUSP23, DUSP9, DUT, DYNC1H1, DYNC1LI1, DYNC2H1, DYNC2I1, DYNC2I2, DZIP1L, E2F3, E2F4, E4F1, EAF2, EARS2, EBAG9, ECD, ECE2, ECEL1,
ECT2, EDC3, EDC4, EDDM13, EDRF1, EEF1AKMT4, EEF1AKMT4-ECE2, EEPD1, EFCAB12, EFCAB13, EFCAB3, EFCAB5, EFHD1, EFNA3, EFNA5, EFR3A, EFR3B, EFTUD2, EGFL8, EGLN3, EHD1, EHF, EHMT1, EIF1B, EIF2AK1,
EIF2B2, EIF2B5, EIF3B, EIF3D, EIF3H, EIF4A2, EIF4A3, EIF4B, EIF4EBP1, EIF4EBP3, EIF4G1, EIF4G2, ELAPOR2, ELAVL4, ELOC, ELOVL7, ELP1, ELP2, ELP3, EMC3, EMC4, EMC8, EMC9, EMILIN2, ENAH,
ENAM, ENDOU, ENDOV, ENO4, ENPP3, ENPP5, ENPP7, ENTR1, ENY2, EPB41, EPB41L1, EPB41L2, EPC1, EPCIP, EPDR1, EPHA10, EPHA6, EPHB3, EPHB6, EPHX1, EPM2A, EPM2AIP1, EPN1, EPN2, EPN3,
EPS8, ERAP1, ERAP2, ERBB2, ERBB3, ERBIN, ERC2, ERCC4, ERCC6, ERCC6L2, ERGIC1, ERGIC2, ERI3, ERICH1, ERICH6, ERICH6B, ERLN, ERMARD, ERN1, ERO1A, ERP29, ERV3-1, ESM1, ESPL1, ESPN,
ESRP1, ESRP2, ESRRA, ESRRG, ESS2, ESYT1, ETFA, ETFBKMT, ETS1, ETV1, ETV5, EVL, EXD2, EXD3, EXO1, EXOC1, EXOC3, EXOC5, EXOC6, EXOC7, EXOC8, EXOSC10, EXOSC2, EXOSC4, EXOSC7,
EXT2, F2RL1, F3, FA2H, FAABTP, FABP6, FADS6, FAIM, FAIM2, FAM107A, FAM107B, FAM110A, FAM110C, FAM111A, FAM135A, FAM13B, FAM168A, FAM169A, FAM174A, FAM177B, FAM186A, FAM187A, FAM193A, FAM204A, FAM20C,
FAM217B, FAM219B, FAM220A, FAM227A, FAM227B, FAM228B, FAM234A, FAM240B, FAM47E, FAM53C, FAM76B, FAM81A, FAM81B, FAM86C1P, FAM89A, FANCA, FANCD2OS, FANCG, FANCI, FAR2, FARP1, FARP2, FASTKD4, FAT3, FBLIM1,
FBLN1, FBLN5, FBP2, FBRS, FBXL13, FBXL17, FBXL19, FBXL2, FBXL20, FBXL5, FBXO10, FBXO15, FBXO21, FBXO25, FBXO3, FBXO32, FBXO34, FBXO38, FBXO40, FBXO45, FBXO9, FBXW2, FBXW7, FCAMR, FCER1A,
FCHSD1, FCMR, FCN2, FCRL5, FCRLB, FCSK, FDCSP, FER, FERMT2, FEZ1, FGD4, FGD5, FGF10, FGF17, FGF2, FGF5, FGF7, FGF8, FGFR1, FGFR4, FH, FHOD1, FIBCD1, FICD, FIG4,
FILIP1, FILIP1L, FIP1L1, FKBP11, FKBP9, FKSG59, FKTN, FLG, FLI1, FLII, FLRT2, FLT4, FLVCR2, FLYWCH1, FMN1, FMN2, FMNL3, FN1, FN3KRP, FNTA, FOCAD, FOLR1, FOLR3, FOXG1, FOXJ1,
FOXJ3, FOXK2, FOXN3, FOXP1, FRA10AC1, FRG1, FRMD3, FRMD4A, FRMPD2, FST, FSTL3, FSTL4, FTO, FUNDC1, FURIN, FUT7, FUT8, FXR1, FXYD4, FXYD6, FYTTD1, G3BP2, GAA, GABPA, GABPB2,
GABRA1, GABRA2, GABRA6, GABRB3, GAD1, GAK, GALC, GALE, GALK1, GALK2, GALNT6, GALNT7, GALNT9, GALNTL6, GALP, GAN, GANAB, GANC, GARIN2, GARNL3, GARS1, GART, GAS2L2, GAS2L3, GATB,
GATC, GATM, GBA1, GCFC2, GCHFR, GCK, GCLC, GCNT2, GDF2, GDPD5, GEM, GEMIN2, GFAP, GFI1B, GFM1, GFOD2, GFRA1, GGA2, GGA3, GGACT, GGH, GGNBP2, GHR, GHRHR, GHRL,
GHSR, GIGYF2, GIN1, GINS2, GINS4, GIT2, GK5, GLB1L, GLB1L2, GLB1L3, GLCCI1, GLE1, GLIS2, GLIS3, GLOD5, GLRX, GLS2, GLT1D1, GLT8D1, GLUD1, GLYATL3, GM2A, GMNC, GMPR, GMPS,
GNA12, GNAL, GNAS, GNB4, GNB5, GNL1, GNPDA1, GNS, GOLGA2, GOLGA4, GOLGA5, GOLGA7, GOLGA7B, GOLGB1, GOLT1B, GON4L, GORASP2, GOSR1, GOT1, GPAT4, GPATCH2, GPATCH2L, GPCPD1, GPHN, GPHRA,
GPLD1, GPN3, GPNMB, GPR108, GPR137B, GPR141, GPR156, GPR160, GPR171, GPR176, GPR18, GPR21, GPRC5C, GPS1, GPSM1, GPT, GPX1, GPX3, GRAMD1B, GRAMD2A, GRB10, GRB7, GREB1, GREB1L, GRIA2,
GRIA4, GRIFIN, GRIK3, GRIN1, GRIN2A, GRINA, GRIP1, GRIP2, GRK4, GRM1, GRM8, GSAP, GSDMB, GSDMD, GSDME, GSE1, GSK3B, GSS, GSTA3, GSTM3, GSTP1, GTF2A2, GTF2B, GTF2H4, GTF2I,
GTF2IRD1, GTF3C1, GTPBP2, GTPBP4, GTPBP8, GTSF1, GUCA1A, GUK1, GULP1, GUSB, GYG1, GZMK, GZMM, H1-1, H2AC11, H2AC12, H2AC14, H2AC20, H2AC6, H2AC7, H2BC12, H2BC15, H2BC21, H2BC4, H3-3A,
H3C1, H4C1, HACD2, HACD3, HACL1, HAGH, HAGHL, HAL, HAPSTR1, HARS1, HARS2, HAT1, HBEGF, HBP1, HBZ, HCN3, HDAC1, HDAC3, HDAC4, HDAC5, HDAC6, HDAC7, HDAC9, HDGF, HDLBP,
HEATR9, HECTD1, HECTD2, HECTD3, HECTD4, HECW2, HEG1, HELB, HELQ, HELZ, HEMK1, HENMT1, HEPN1, HERC1, HERC3, HERC4, HEXD, HEXIM2, HEY2, HEYL, HFE, HGS, HHAT, HHIPL2, HHLA1,
HHLA2, HIBADH, HIF1A, HIF3A, HINFP, HIPK1, HK2, HLA-DPA1, HLCS, HMCN1, HMGA2, HMGB3, HMGCR, HMGCS1, HMGN1, HMOX1, HNF4A, HNRNPA1L2, HNRNPF, HNRNPH3, HNRNPL, HNRNPU, HNRNPUL1, HOMER1, HOOK2,
HOOK3, HOPX, HOXA3, HOXA5, HOXA9, HOXB3, HOXB7, HOXC5, HP1BP3, HPS1, HPS4, HRNR, HS3ST1, HSD11B1L, HSD17B12, HSD17B4, HSD17B6, HSD17B7, HSDL1, HSDL2, HSF1, HSF2, HSP90AA1, HSP90AB1, HSP90B1,
HSPA12A, HSPA14, HSPA6, HSPB8, HSPBAP1, HSPBP1, HTATIP2, HTR3C, HTR3D, HTRA3, HTRA4, HVCN1, HYAL1, HYCC1, HYI, HYKK, HYPK, IARS1, ICAM1, ICE1, ICE2, ID1, IDH1, IDH3A, IDI1,
IDNK, IER5, IFI16, IFI27L1, IFRD1, IFRD2, IFT122, IFT38, IFT46, IFT57, IFT80, IFT88, IFTAP, IGDCC3, IGF2BP1, IGF2BP2, IGF2BP3, IGFBP5, IGFBP7, IGFN1, IGHMBP2, IGHV1-24, IGIP, IGKJ1, IGKJ2,
IGKJ3, IGKV6D-41, IGSF10, IKBIP, IKBKB, IKBKE, IKZF3, IL12A, IL15RA, IL17B, IL17RC, IL18BP, IL1R1, IL1RAP, IL20RB, IL3, IL34, IL36R, IL4I1, IL5RA, IL6R, IL6ST, IL7, IL7R, ILK,
IMMP2L, IMPDH1, INAFM2, ING1, INHBC, INHBE, INO80, INO80C, INPP4B, INPPL1, INSL6, INTS12, INTS13, INTS2, INTS6, INTS7, INTS8, INTU, IP6K1, IPO13, IPO5, IPO9, IQCB1, IQCE, IQCH,
IQGAP1, IQGAP2, IQGAP3, IRAG2, IRAK3, IRF3, IRGM, ISG15, ISOC1, IST1, ISY1, ITCH, ITGA11, ITGA3, ITGA5, ITGA7, ITGAM, ITGAX, ITGB1, ITGB1BP1, ITGB2, ITGB4, ITGB5, ITGB7, ITIH5,
ITM2B, ITPKA, ITPKB, ITPR1, ITPR2, ITSN1, IVD, IVNS1ABP, JADE1, JAKMIP1, JAKMIP2, JAML, JARID2, JHY, JMJD6, JPH1, JPH3, JRK, JUN, KALRN, KANK1, KANSL1, KAT2B, KAT6B, KAT7,
KATNBL1, KAZALD1, KBTBD2, KCNAB1, KCNC1, KCNE1, KCNE2, KCNG1, KCNH1, KCNJ2, KCNK3, KCNMA1, KCNMB2, KCNMB3, KCNT1, KCTD1, KCTD14, KCTD15, KCTD16, KCTD18, KCTD2, KCTD3, KDELR2, KDM2A, KDM2B,
KDM3B, KDM5B, KDM5C, KDM7A, KDR, KHDC4, KHDRBS1, KIAA0040, KIAA0319, KIAA0513, KIAA1143, KIAA1217, KIAA1328, KIAA1755, KIAA2013, KIF1A, KIF20B, KIF21A, KIF23, KIF24, KIF3A, KIF3C, KIFAP3, KIFBP, KIFC1,
KIFC2, KIFC3, KISS1, KIT, KLC1, KLF13, KLF5, KLF6, KLHDC10, KLHL1, KLHL12, KLHL21, KLHL22, KLHL23, KLHL24, KLHL3, KLHL30, KLHL34, KLHL36, KLHL6, KLK11, KMO, KMT2E, KMT5C, KNG1,
KNSTRN, KPNB1, KRAS, KREMEN1, KREMEN2, KRIT1, KRT10, KRT14, KRT15, KRT18, KRT31, KRT35, KRT38, KRT5, KRT6A, KRT7, KRT74, KRT76, KRT77, KRT8, KRT81, KRTAP10-6, KRTAP25-1, KRTAP3-3, KRTAP4-4,
KSR1, KSR2, KTN1, KXD1, KYAT1, L3HYPDH, LAMC2, LAMC3, LAMTOR5, LANCL2, LAP3, LARP1, LARP4, LARP6, LARS2, LASP1, LATS1, LBR, LCE1C, LCE6A, LCN9, LCP2, LDB1, LDHB, LDHC,
LEFTY2, LEMD2, LETM2, LGALS8, LGI1, LHFPL4, LHPP, LIFR, LIG3, LIMA1, LIMCH1, LIMD1, LIMK1, LIN54, LIN7A, LINC03041, LIPF, LIPH, LIPM, LITAF, LITAFD, LLGL2, LMAN1L, LMBR1L, LMLN,
LMNA, LMNB1, LMO2, LMO3, LMTK1, LMTK2, LNPK, LOC100505841, LOC102723971, LONP1, LPCAT1, LPIN1, LPIN3, LRCH3, LRFN4, LRIG3, LRMDA, LRP2, LRP5L, LRP8, LRRC1, LRRC2, LRRC28, LRRC3, LRRC31,
LRRC34, LRRC37A3, LRRC37B, LRRC46, LRRC47, LRRC49, LRRC71, LRRC8A, LRRCC1, LRRIQ1, LRRIQ3, LRRN4CL, LSG1, LSM12, LSM7, LSS, LTA4H, LTBP2, LTBP4, LTN1, LVRN, LYLDT1, LYPLA1, LYPLAL1, LYRM7,
LYRM9, LYST, LZTFL1, LZTR1, LZTS2, MACROH2A1, MAD1L1, MADD, MAFA, MAGED1, MAJIN, MAMDC4, MAML2, MAN1C1, MAN2B1, MAN2C1, MANBA, MAP1LC3B, MAP1LC3B2, MAP2, MAP2K1, MAP2K5, MAP2K6, MAP3K1, MAP3K13,
MAP3K14, MAP3K21, MAP3K4, MAP3K6, MAP3K7CL, MAP3K9, MAP4K1, MAP4K2, MAP4K3, MAP4K4, MAP7D1, MAPK13, MAPK1IP1L, MAPK7, MAPK8, MAPK9, MAPKAPK2, MAPRE2, MAPT, MARCHF10, MARCHF3, MARCHF6, MARCHF7, MARCOL, MARF1,
MARK2, MARK3, MARS1, MASP1, MAST4, MATK, MATN2, MAZ, MB21D2, MBD6, MBLAC2, MBNL1, MBNL2, MBOAT7, MBTD1, MBTPS1, MCCC1, MCCC2, MCF2L, MCF2L2, MCIDAS, MCM3, MCM3AP, MCM5, MCMBP,
MCOLN3, MCRIP1, MCTP1, MDGA2, MDM2, MDM4, MDN1, ME3, MEAK7, MECOM, MED13L, MED23, MED24, MED26, MED30, MEF2C, MEI1, MEIOC, MEIS1, MEIS2, METRNL, METTL1, METTL15, METTL25, METTL25B,
METTL2A, METTL4, METTL5, METTL6, METTL9, MEX3A, MFAP4, MFN1, MFSD1, MFSD11, MGAM2, MGLL, MGRN1, MIA, MIA3, MICAL2, MICAL3, MICALL2, MID1, MIER3, MIGA1, MIGA2, MINDY3, MINK1, MINPP1

Transcription factor: CDK2 (cyclin dependent kinase 2)
